endocrine process
Rattus norvegicus, Gene Ontology annotations

The process that involves the secretion of or response to endocrine hormones. An endocrine hormone is a hormone released into the circulatory system.

Identifier: GO:0050886
Synonyms: endocrine physiological process; endocrine physiology
Parent terms: is a system process
Child terms with annotated genes: regulation of systemic arterial blood pressure by hormone (47); endocrine signaling (1)
Aspect: biological process
Evidence codes: NAS non-traceable author statement

Genes annotated directly (1):
- Isca1 (iron-sulfur cluster assembly 1): involved in, NAS PMID:8449243

Further genes annotated to more specific terms (48):
- Agtr1a (angiotensin II receptor, type 1a)
- G6pd (glucose-6-phosphate dehydrogenase)
- Nr3c2 (nuclear receptor subfamily 3, group C, member 2)
- Kcnn4 (potassium calcium-activated channel subfamily N member 4)
- Rps6ka2 (ribosomal protein S6 kinase A2)
- Agt (angiotensinogen)
- Agtr1b (angiotensin II receptor, type 1b)
- Comt (catechol-O-methyltransferase)
- Cyp11b3 (cytochrome P450, family 11, subfamily b, polypeptide 3)
- Mas1 (MAS1 proto-oncogene, G protein-coupled receptor)
- Atp6ap2 (ATPase H+ transporting accessory protein 2)
- Mif (macrophage migration inhibitory factor)
- Rasl10b (RAS-like, family 10, member B)
- Ece1 (endothelin converting enzyme 1)
- Edn1 (endothelin 1)
- Serpinf2 (serpin family F member 2)
- Piezo2 (piezo-type mechanosensitive ion channel component 2)
- Enpep (glutamyl aminopeptidase)
- Cpa3 (carboxypeptidase A3)
- Ndst2 (N-deacetylase and N-sulfotransferase 2)
- Nkx2-1 (NK2 homeobox 1)
- Cyba (cytochrome b-245 alpha chain)
- Ace (angiotensin I converting enzyme)
- Prep (prolyl endopeptidase)
- Anpep (alanyl aminopeptidase, membrane)
- Nos3 (nitric oxide synthase 3)
- Avpr1a (arginine vasopressin receptor 1A)
- Hsd11b2 (hydroxysteroid 11-beta dehydrogenase 2)
- Sucnr1 (succinate receptor 1)
- Ace2 (angiotensin converting enzyme 2)
- Edn3 (endothelin 3)
- Mrgprd (MAS related GPR family member D)
- Nox1 (NADPH oxidase 1)
- Pcsk5 (proprotein convertase subtilisin/kexin type 5)
- Avpr1b (arginine vasopressin receptor 1B)
- Edn2 (endothelin 2)
- Prcp (prolylcarboxypeptidase)
- Agtr2 (angiotensin II receptor, type 2)
- Tacr1 (tachykinin receptor 1)
- Ren (renin)
- Ace3 (angiotensin I converting enzyme (peptidyl-dipeptidase A) 3)
- Rhoa (ras homolog family member A)
- Adipoq (adiponectin, C1Q and collagen domain containing)
- Mme (membrane metallo-endopeptidase)
- Drd3 (dopamine receptor D3)
- Corin (corin, serine peptidase)
- Drd5 (dopamine receptor D5)
- Ednrb (endothelin receptor type B)
